Organism: Homo sapiens
Source: Enrichr library PFOCR Pathways 2023
Set type: genes read from a pathway figure of a published paper
Resource: https://pfocr.wikipathways.org/

Genes (9):
C9, MASP1, C7, C6, C4A, TCN1, C5, C4B, MASP2

Set: PMC4637164 F1
Study: PMC4637164
